Organism: Homo sapiens
Source: miEAA, GO Annotations indirect mature

microRNAs (149):
hsa-miR-4691-5p, hsa-miR-4524a-5p, hsa-miR-6771-3p, hsa-miR-6501-3p, hsa-miR-5694, hsa-miR-374b-3p, hsa-miR-616-3p, hsa-miR-1251-3p, hsa-miR-3941, hsa-miR-100-5p, hsa-miR-6506-3p, hsa-miR-30c-2-3p, hsa-miR-5692b, hsa-miR-6788-5p, hsa-miR-1180-3p, hsa-miR-624-3p, hsa-miR-6165, hsa-miR-329-3p, hsa-miR-5011-5p, hsa-miR-5195-3p, hsa-miR-218-5p, hsa-miR-1277-5p, hsa-miR-10a-5p, hsa-miR-6808-5p, hsa-miR-302a-5p,
hsa-miR-8485, hsa-miR-603, hsa-miR-7159-5p, hsa-miR-873-5p, hsa-miR-615-3p, hsa-miR-3689b-3p, hsa-miR-1228-5p, hsa-miR-4649-3p, hsa-miR-6785-5p, hsa-miR-7153-5p, hsa-miR-192-5p, hsa-miR-3671, hsa-miR-4664-3p, hsa-miR-6792-3p, hsa-miR-875-3p, hsa-miR-3119, hsa-miR-5692c, hsa-miR-4450, hsa-miR-6791-5p, hsa-miR-369-3p, hsa-miR-7113-3p, hsa-miR-1273h-5p, hsa-miR-92a-3p, hsa-miR-539-5p, hsa-miR-7160-5p,
hsa-miR-30a-5p, hsa-miR-208a-5p, hsa-miR-16-5p, hsa-miR-940, hsa-miR-374b-5p, hsa-miR-616-5p, hsa-miR-3150a-3p, hsa-miR-4804-3p, hsa-miR-877-3p, hsa-miR-3913-5p, hsa-miR-30b-5p, hsa-miR-146a-5p, hsa-miR-4720-3p, hsa-miR-4722-5p, hsa-miR-3689a-3p, hsa-miR-654-5p, hsa-miR-2110, hsa-miR-3613-3p, hsa-miR-665, hsa-miR-4523, hsa-miR-373-5p, hsa-miR-200a-3p, hsa-miR-450a-2-3p, hsa-let-7e-5p, hsa-miR-6513-5p,
hsa-miR-335-5p, hsa-miR-4448, hsa-miR-3978, hsa-miR-4690-5p, hsa-miR-4768-3p, hsa-miR-1827, hsa-miR-383-3p, hsa-miR-208b-5p, hsa-miR-4261, hsa-miR-149-3p, hsa-miR-146b-5p, hsa-miR-383-5p, hsa-let-7b-5p, hsa-miR-484, hsa-miR-101-3p, hsa-miR-1238-3p, hsa-miR-6763-5p, hsa-miR-145-5p, hsa-miR-627-3p, hsa-miR-944, hsa-miR-4762-5p, hsa-miR-125a-5p, hsa-miR-6810-5p, hsa-miR-3929, hsa-miR-3670,
hsa-miR-92a-1-5p, hsa-miR-6779-5p, hsa-miR-3689c, hsa-miR-4292, hsa-miR-670-3p, hsa-miR-215-5p, hsa-miR-887-5p, hsa-miR-106a-5p, hsa-miR-371b-5p, hsa-miR-34a-5p, hsa-miR-210-3p, hsa-miR-450a-1-3p, hsa-miR-410-3p, hsa-miR-4478, hsa-miR-6749-3p, hsa-miR-374a-5p, hsa-miR-300, hsa-miR-6883-5p, hsa-miR-141-3p, hsa-miR-125b-5p, hsa-miR-552-5p, hsa-miR-6857-5p, hsa-miR-155-5p, hsa-miR-6772-3p, hsa-miR-4308,
hsa-miR-4524b-5p, hsa-miR-7106-5p, hsa-miR-4268, hsa-miR-655-3p, hsa-miR-6893-5p, hsa-miR-30b-3p, hsa-miR-6850-3p, hsa-miR-3065-5p, hsa-miR-541-3p, hsa-miR-128-3p, hsa-miR-374c-5p, hsa-miR-381-3p, hsa-miR-6780a-5p, hsa-miR-296-3p, hsa-miR-607, hsa-miR-7977, hsa-miR-30c-5p, hsa-miR-362-3p, hsa-miR-6510-5p, hsa-miR-6799-5p, hsa-miR-4726-3p, hsa-miR-4728-5p, hsa-miR-30c-1-3p, hsa-miR-3122

microRNA set: positive regulation of rRNA processing (GO:2000234)
